# chemical compound accumulation: increased (CTP)

Organism: Saccharomyces cerevisiae S288C
Source: Saccharomyces Genome Database phenotype annotations

Genes whose perturbation gives this phenotype (1):
- CDC48 (AAA family ATPase CDC48): conditional, classical genetics, 2.0-fold increase in CTP relative to wt PMID:36761826

Parent terms: is a chemical compound accumulation: increased
